MED14
Homo sapiens, miEAA, NPInter mature

microRNAs (33):
- hsa-miR-100-3p
- hsa-miR-105-3p
- hsa-miR-10a-3p
- hsa-miR-1202
- hsa-miR-1272
- hsa-miR-129-2-3p
- hsa-miR-1305
- hsa-miR-145-3p
- hsa-miR-181b-3p
- hsa-miR-202-3p
- hsa-miR-302a-3p
- hsa-miR-3074-3p
- hsa-miR-3115
- hsa-miR-3163
- hsa-miR-331-3p
- hsa-miR-33a-3p
- hsa-miR-4272
- hsa-miR-4282
- hsa-miR-4307
- hsa-miR-452-3p
- hsa-miR-498-5p
- hsa-miR-500a-3p
- hsa-miR-519b-3p
- hsa-miR-519c-3p
- hsa-miR-532-3p
- hsa-miR-548c-3p
- hsa-miR-548e-3p
- hsa-miR-548f-3p
- hsa-miR-561-3p
- hsa-miR-575
- hsa-miR-607
- hsa-miR-624-3p
- hsa-miR-641
